natriuretic peptide receptor activity
Sus scrofa, Gene Ontology annotations

Combining with a natriuretic peptide and transmitting the signal to initiate a change in cell activity.

Identifier: GO:0016941
Parent terms: is a peptide receptor activity
Aspect: molecular function
Evidence codes: IBA biological aspect of ancestor; IEA electronic annotation

Genes annotated directly (3):
- NPR1 (natriuretic peptide receptor 1): enables, IEA
- NPR2 (natriuretic peptide receptor 2): enables, IBA; IEA
- NPR3 (natriuretic peptide receptor 3): enables, IBA; IEA
